GO term: carbonate dehydratase activity
Species: Homo sapiens
Database: Gene Ontology annotations
Description: Catalysis of the reaction: hydrogencarbonate + H+ = CO2 + H2O.
Identifier: GO:0004089
Synonyms: carbonic anhydrase activity
Parent terms: is a hydro-lyase activity
Aspect: molecular function
Evidence codes: EXP inferred from experiment; IBA biological aspect of ancestor; IDA direct assay; IEA electronic annotation; IMP mutant phenotype; TAS traceable author statement

Genes annotated directly (15):
- CA1 (carbonic anhydrase 1): enables, IDA PMID:10550681; IMP PMID:16506782; IDA PMID:16686544; IDA PMID:16807956; 11 more
- CA10 (carbonic anhydrase 10 (inactive)): enables, IEA
- CA12 (carbonic anhydrase 12): enables, IDA PMID:15686894; IDA PMID:17314045; IDA PMID:17705204; IDA PMID:19186056; 5 more
- CA13 (carbonic anhydrase 13): enables, IEA; IBA
- CA14 (carbonic anhydrase 14): enables, TAS PMID:10512682; IDA PMID:16039848; IDA PMID:16686544; IDA PMID:16807956; 7 more
- CA2 (carbonic anhydrase 2): enables, IMP PMID:11015219; EXP PMID:11327835; IMP PMID:11802772; IMP PMID:11831900; 52 more
- CA3 (carbonic anhydrase 3): enables, IDA PMID:16042381; EXP PMID:17427958; IDA PMID:17826101; IDA PMID:18618712; 5 more
- CA4 (carbonic anhydrase 4): enables, TAS PMID:1311094; EXP PMID:15563508; IDA PMID:16686544; IDA PMID:16807956; 11 more
- CA5A (carbonic anhydrase 5A): enables, IDA PMID:16686544; IDA PMID:16807956; IDA PMID:17127057; IDA PMID:17314045; 7 more
- CA5B (carbonic anhydrase 5B): enables, IDA PMID:10409679; TAS PMID:10409679; IDA PMID:16302824; IDA PMID:17314045; 6 more
- CA5BP1 (carbonic anhydrase 5B pseudogene 1): enables, IBA
- CA6 (carbonic anhydrase 6): enables, IDA PMID:17228881; IDA PMID:17314045; IDA PMID:17705204; IDA PMID:19186056; 4 more
- CA7 (carbonic anhydrase 7): enables, IDA PMID:15686895; IDA PMID:16686544; IDA PMID:16807956; IDA PMID:17127057; 7 more
- CA8 (carbonic anhydrase 8 (inactive)): enables, TAS PMID:8977131; IEA
- CA9 (carbonic anhydrase 9): enables, IDA PMID:11676494; IDA PMID:17314045; IDA PMID:17705204; IDA PMID:18703501; 6 more

Shown not to apply (1):
- CA11 (carbonic anhydrase 11 (inactive)): enables, TAS PMID:9878252
